# incisor enamel organ

Organism: Mus musculus
Source: Alliance of Genome Resources curated wild-type expression
Aspect: anatomical structure

Genes expressed here (61):
- Dsg2 (desmoglein 2): (TS23, RNA in situ) PMID:9404003
- Gnrh1 (gonadotropin releasing hormone 1): (TS22, immunohistochemistry) PMID:17948256
- En1 (engrailed 1): (TS27, RNA in situ) PMID:23684768; (TS24, RNA in situ) PMID:23684768
- Orai2 (ORAI calcium release-activated calcium modulator 2): (TS27, immunohistochemistry) PMID:26178077
- Prnp (prion protein): (TS26, immunohistochemistry) PMID:21083616
- Rogdi (rogdi homolog): (TS28, immunohistochemistry) PMID:38172607
- Sox9 (SRY (sex determining region Y)-box 9): (TS26, RNA in situ) PMID:28687932; (TS24, RNA in situ) PMID:28687932
- Sparc (secreted acidic cysteine rich glycoprotein): (TS27, RNA in situ) PMID:2440898
- Nfkbia (nuclear factor of kappa light polypeptide gene enhancer in B cells inhibitor, alpha): (TS22, RNA in situ) PMID:23239958
- Foxj1 (forkhead box J1): (TS27, immunohistochemistry) PMID:18723525
- Dsg1a (desmoglein 1 alpha): (TS23, RNA in situ) PMID:9404003; (TS26, immunohistochemistry) PMID:11669375
- Wnt5a (WNT family member 5A): (TS27, RNA in situ) PMID:21246660
- Shh (sonic hedgehog signaling molecule): (TS26, RNA in situ) PMID:23684768; (TS25, immunohistochemistry) PMID:18572160; 1 more
- Fgfr2 (fibroblast growth factor receptor 2): (TS24, RNA in situ) PMID:1315677
- Itga2 (integrin alpha 2): (TS26, immunohistochemistry) PMID:7521231
- Dlx2 (distal-less homeobox 2): (TS24, RNA in situ) PMID:7893603
- Gja1 (gap junction protein, alpha 1): (TS28, immunohistochemistry) PMID:18946008
- Chrna7 (cholinergic receptor, nicotinic, alpha polypeptide 7): (TS28, knock-in reporter) PMID:22666322; (TS25, knock-in reporter) PMID:22666322; 2 more
- Rps6ka6 (ribosomal protein S6 kinase A6): (TS22, RNA in situ) PMID:24416220
- Ambn (ameloblastin): (TS26, RNA in situ) PMID:23630450
- Rb1 (RB transcriptional corepressor 1): (TS27, RNA in situ) PMID:22300525
- Sox2 (SRY (sex determining region Y)-box 2): (TS26, RNA in situ) PMID:22835638; (TS28, RNA in situ) PMID:22835638; 7 more
- Lgr6 (leucine-rich repeat-containing G protein-coupled receptor 6): (TS26, RNA in situ) PMID:24616052
- Wnt11 (WNT family member 11): (TS27, RNA in situ) PMID:23684768
- Slc34a2 (solute carrier family 34 (sodium phosphate), member 2): (TS28, immunohistochemistry) PMID:28892649
- Pitrm1 (pitrilysin metallepetidase 1): (TS23, RNA in situ) PMID:19877269; (TS22, RNA in situ) PMID:19877269
- Barx2 (BarH-like homeobox 2): (TS24, RNA in situ) PMID:23684768
- Map2k1 (mitogen-activated protein kinase kinase 1): (TS22, RNA in situ) PMID:23239958
- Itgb1 (integrin beta 1 (fibronectin receptor beta)): (TS25, immunohistochemistry) PMID:23722005; (TS28, immunohistochemistry) PMID:23722005
- Dkk3 (dickkopf WNT signaling pathway inhibitor 3): (TS26, RNA in situ) PMID:15759274
- Runx3 (runt related transcription factor 3): (TS27, RNA in situ) PMID:23684768
- Cdh1 (cadherin 1): (TS27, immunohistochemistry) PMID:30426815
- Dsg3 (desmoglein 3): (TS23, RNA in situ) PMID:9404003
- Dsc2 (desmocollin 2): (TS23, RNA in situ) PMID:9404003
- Dsc3 (desmocollin 3): (TS23, RNA in situ) PMID:9404003
- Rps6ka1 (ribosomal protein S6 kinase A1): (TS22, RNA in situ) PMID:24416220
- Casp7 (caspase 7): (TS27, immunohistochemistry) PMID:23713787; (TS28, immunohistochemistry) PMID:23713787; 1 more
- Postn (periostin, osteoblast specific factor): (TS28, immunohistochemistry) PMID:15386274
- Dlx3 (distal-less homeobox 3): (TS24, RNA in situ) PMID:7893603
- Pou5f1 (POU domain, class 5, transcription factor 1): (TS26, immunohistochemistry) PMID:21073982
- Orai1 (ORAI calcium release-activated calcium modulator 1): (TS28, immunohistochemistry) PMID:26178077
- Cemip2 (cell migration inducing hyaluronidase 2): (TS27, RNA in situ) PMID:37449307; (TS28, knock-in reporter) PMID:37449307; 1 more
- Axin2 (axin 2): (TS27, knock-in reporter) PMID:19653310
- Ercc3 (excision repair cross-complementing rodent repair deficiency, complementation group 3): (TS22, RNA in situ) PMID:23239958
- Fgfr1 (fibroblast growth factor receptor 1): (TS24, RNA in situ) PMID:1315677
- Krt5 (keratin 5): (TS27, immunohistochemistry) PMID:29684584
- Phex (phosphate regulating endopeptidase homolog, X-linked): (TS28, immunohistochemistry) PMID:11811562
- Lfng (LFNG O-fucosylpeptide 3-beta-N-acetylglucosaminyltransferase): (TS26, RNA in situ) PMID:10704873
- Slc20a1 (solute carrier family 20, member 1): (TS28, RNA in situ) PMID:28892649
- Itga6 (integrin alpha 6): (TS22, immunohistochemistry) PMID:11669375
- Krt14 (keratin 14): (TS22, immunohistochemistry) PMID:11669375; (TS24, immunohistochemistry) PMID:11669375; 1 more
- Cdk6 (cyclin dependent kinase 6): (TS24, RNA in situ) PMID:23684768
- Myo9a (myosin IXa): (TS24, RNA in situ) PMID:10409426
- Ptn (pleiotrophin): (TS28, immunohistochemistry) PMID:22382872
- Cxcr4 (C-X-C motif chemokine receptor 4): (TS24, RNA in situ) PMID:23684768
- Has3 (hyaluronan synthase 3): (TS28, RNA in situ) PMID:27289075; (TS24, RNA in situ) PMID:27289075; 2 more
- Tgfb1 (transforming growth factor, beta 1): (TS23, immunohistochemistry) PMID:3320058
- Numb (NUMB endocytic adaptor protein): (TS27, immunohistochemistry) PMID:23841055
- Enam (enamelin): (TS26, RNA in situ) PMID:23630450
- Irf6 (interferon regulatory factor 6): (TS22, RNA in situ) PMID:23239958
- Evc2 (EvC ciliary complex subunit 2): (TS22, RNA in situ) PMID:23239958

Further genes annotated to more specific terms (33):
- Acp5 (acid phosphatase 5, tartrate resistant)
- Bcl11b (B cell leukemia/lymphoma 11B)
- Dspp (dentin sialophosphoprotein)
- Fam20c (FAM20C, golgi associated secretory pathway kinase)
- Fgf4 (fibroblast growth factor 4)
- Fxn (frataxin)
- Gtf2ird1 (general transcription factor II I repeat domain-containing 1)
- Hey1 (hairy/enhancer-of-split related with YRPW motif 1)
- Hey2 (hairy/enhancer-of-split related with YRPW motif 2)
- Irx1 (Iroquois homeobox 1)
- Kit (Kit proto-oncogene receptor tyrosine kinase)
- Lama3 (laminin, alpha 3)
- Lamb3 (laminin, beta 3)
- Msx2 (msh homeobox 2)
- Pcdhga12 (protocadherin gamma subfamily A, 12)
- Pcp4 (Purkinje cell protein 4)
- Pitx2 (paired-like homeodomain transcription factor 2)
- Reln (reelin)
- Sack1h (scaffolding CK1 anchoring protein H)
- Satb2 (special AT-rich sequence binding protein 2)
- Sdc1 (syndecan 1)
- Sdc3 (syndecan 3)
- Tnfrsf19 (tumor necrosis factor receptor superfamily, member 19)
- Traf2 (TNF receptor-associated factor 2)
- Traf3 (TNF receptor-associated factor 3)
- Traf4 (TNF receptor associated factor 4)
- Wnt10a (WNT family member 10A)
- Wnt10b (WNT family member 10B)
- Wnt3a (WNT family member 3A)
- Wnt4 (WNT family member 4)
- Wnt6 (WNT family member 6)
- Wnt7a (WNT family member 7A)
- Xbp1 (X-box binding protein 1)

Identifier: EMAPA:32895
Parent terms: is a enamel organ; part of incisor epithelium
Child terms with annotated genes: lower jaw incisor enamel organ (36); upper jaw incisor enamel organ (15)
